3-methyl-2-oxobutanoate hydroxymethyltransferase activity
Escherichia coli K-12, Gene Ontology annotations

Catalysis of the reaction: 5,10-methylenetetrahydrofolate + 3-methyl-2-oxobutanoate = tetrahydrofolate + 2-dehydropantoate.

Identifier: GO:0003864
Parent terms: is a hydroxymethyl-, formyl- and related transferase activity
Aspect: molecular function
Evidence codes: EXP inferred from experiment; IBA biological aspect of ancestor; IDA direct assay; IEA electronic annotation

Genes annotated directly (1):
- panB (3-methyl-2-oxobutanoate hydroxymethyltransferase): enables, EXP PMID:6463; IDA PMID:776976; IEA; IBA
